Organism: Homo sapiens
Source: ChEA3 tissue library, pancreas
Content: genes co-expressed with the factor in samples of this tissue

Co-expressed genes (300):
NBDY COA5 NDUFB6 ZBED11 SPCS1 RNF7 DMAC1 NFU1 RBX1 CMC1 SMDT1 PIN4 ANAPC11 ACYP2 SMIM20 UQCR10 SMIM26 FMC1 MRPL34 TIMM13 SEC61B TRAPPC2B DEMA1 TCEAL1 RP11-195F19.5
CHCHD5 MRPL53 ZNF706 POLR2J FDX2 DCTN3 UQCC2 TMA7 PLGRKT FAM229B CUTA HIGD2A NDUFA2 ATP5PF ZSWIM7 OCIAD2 COA3 UQCR11 COX6C NDUFB4 DYNLT2B SERF1A COX5B COX7A2 NDUFAF3
SLC25A4 NDUFB2 MRPL54 SMIM11 MICOS13 PEX39 SMIM19 HINT1 ZNG1B LENG1 IDNK PIGP KGD4 LAMTOR4 RSPH9 SRI MCEE LSM1 ATP6V1F DGUOK TSTD3P COMMD1 COX7A2L NDUFB7 TOMM7
ATOX1 ARMCX7P MRPS33 WDR83OS DNAJC19 SS18L2 CEP15 NDUFA7 HSD17B14 C19orf73 MIEN1 CYB5A TTC32 ATP6V1G1 NIPSNAP3A ZNF576 TMEM14A BOLA3 RWDD1 FAM162A RPP21 C19orf53 ALKBH7 TRAPPC6A RPL3P4
ATRAID DGCR6 LSM7 RP11-49K24.6 ZNF830 DYNLT1 SERF1B SRP19 PTRHD1 CHCHD7 HSCB COPS9 POLR2F MORN2 COX17 CDC26 DPY30 ERLN MRPS18C MPC1 MTRES1 RABAC1 CTD-2550O8.5 C18orf32 ABRACL
CTC-260F20.3 METTL23 TMEM60 SURF2 NDUFB11 IMMP2L DCTN6 VMA22 YBEY PSENEN ACOT13 ATG10 ATP5F1E SHISAL2B LSM6 NUPR2 PTS RP11-864N7.2 ENY2 MTX2 LRRC75A HPF1 NDUFS4 GADD45GIP1 C1D
MRPL57 TMEM42 PET100 METTL5 GNG10 SELENOM STMP1 NDUFS6 MRPL14 CCDC107 NDUFB5 JAGN1 DDT HINT2 NDUFC1 SURF1 MPLKIP SPAG16 IFT20 LSM3 DDTL CISD3 LYRM9 MDP1 UQCRQ
NDUFA11 ANKRD39 MED10 SWI5 FAM133DP KRT222 MGST2 TMEM242 ISCA2 CNBD2 PHPT1 FAM174A PCP4 NDUFAF2 HOPX THOC7 DAPL1 ABHD14A UXT RPL17-C18orf32 ZNF90 HDDC2 SPDYA TCEAL4 DBI
SEM1 BRK1 POLR2K RPL15 NMRK1 HSD11B1L COX6B1 RP1-37E16.12 FSCN3 A1BG CCDC152 KIF9 C8orf76 NUDCD2 COX16 COX7C NDUFA5 LIN7B TM2D1 CAMLG B9D1 NDUFA12 TCEAL8 CCR10 UQCC5
MTHFS RP11-111F5.5 ARL16 BEX2 LSM8 ORMDL1 SAP18 EIF1B SELENOK ZNG1E SWSAP1 GTF3C6 SUMO2 NDUFV2 DECR1 MRPL27 NDUFC2 IER3IP1 RP11-385J1.3 MRPS28 TBCA TCEAL9 RP11-193E15.4 SMIM29 RP11-434D12.1
TBPL1 MTLN ATP5IF1 ING2 LRRC74BNL CHCHD1 PKIB CCDC12 TMEM17 ARL3 RP11-558O12.1 LAMTOR5 SPACA9 COMMD3 CISD1 SRA1 BEX5 SAT2 STX8 THYN1 RPL32P34 TMEM18 SNU13 RTL8B ATP5F1AP2
SARNP RP11-10D7.5 RTBDN SELENOH ATP6V0E1 MTCP1 C12orf57 COX14 SF3B5 PHOSPHO2 RP11-208P4.1 NDUFAB1 NTAQ1 NDUFAF8 MRPS21 BLOC1S1 LAMTOR2 POLR2I NDUFA8 COMMD8 ATP6V1C2 FAM218A FTLP4 CNPY2 TMEM141

Transcription factor: HMGN3 (high mobility group nucleosomal binding domain 3)
